forebrain anterior/posterior pattern specification
Danio rerio, ZFIN single-gene phenotypes, by affected structure or process

The creation of specific areas of progenitor domains along the anterior-posterior axis of the developing forebrain.

Identifier: GO:0021797
Synonyms: forebrain anterior-posterior pattern specification
Parent terms: is a anterior/posterior pattern specification; part of forebrain regionalization
Aspect: biological process

Genes whose perturbation gives this phenotype (1):
- apc (APC regulator of WNT signaling pathway): (disrupted) apc<zf134/zf134> ZDB-PUB-090429-13
